PMC9233724-13238 2021 893 MOESM3 ESM.xlsx-HB Down-Regulated genes-HB Down-Regulated Genes Gene Set
Homo sapiens, Enrichr library Rummagene signatures

Study: PMC9233724
Set type: gene sets mined from supplementary tables of open-access papers
Resource: https://rummagene.com/

Labelled down (209):
DBH GFRA1 GRM2 COL4A3 CYP1A2 IER2 BLK IQSEC3 PIM3 AQP4 CLEC4G CFP CCL2 CARD14 CES3 OTOF ANGPTL6 PIGR KCNE1 MAPK11 CTAGE4 NME8 CFHR4 CSRNP1 FCGR2B
BCO2 EGR1 CTAGE15 GBP3 CDH19 OLAH CYP21A2 NNMT IGFALS FITM1 FGFR2 CAMK2B ALB DUSP5 APOF C9 AQP3 HAL ADRA1A NLRP6 AGAP2 FOXP3 CYP2A13 LBP CYP2A6
FCN1 FAM163B CYP4F22 CRYAA GOT1 OGDHL CD14 CNTFR MAP3K5 GJB3 OXT IFITM10 GNAO1 DEFB1 C1QTNF1 SACK1G ABCB11 AGPAT2 GCK CNKSR1 C8G MUC6 FCGR2A FAM156A HAO2
IL33R CCDC71L GOLGA7B GBP1 CYP2C18 GPT NTF3 CFHR3 GPR88 FCAMR ACADL LTC4S OR2A4 DNAH5 CTAGE9 CYS1 FAM156B NUDT22 FCGR2C ANO1 MFSD2A LGI4 EGR2 FBP1 NCR3
CHST9 PLCH2 KRT80 NXF3 CLEC4D FAM180A CRYBB3 CLCF1 NPTX2 F9 HSD11B1 IRF7 ABCC3 CYP2A7 CP PHLDA2 MT1X KCNS3 FCN2 GADD45B PAMR1 MAFF BCL3 ATG2A AKR1B15
FAM110C FOS HP APBA1 CYP2C9 GREM2 ECHDC3 KRT7 NR4A3 MEI4 MROH7 HPR DLEC1 COL4A4 MAFK CYP2C19 GBP7 CYP2B6 HBEGF CXCL3 CLRN3 CXCL2 ATF3 GGT5 ELF3
MGLL AKR7A2 ALPL C2CD4A CYP21A1P HPX GDF2 EPHA2 HSD17B13 GBP2 CTAGE1 FOSL1 AKR7L MIP IL4R FFAR2 AKR7A3 C1QL1 CXCL1 MARCO CDA CTAGE6 C1R MT2A MMP19
MYBPC3 CNDP1 MEGF6 MIA2 MOGAT2 BRINP2 IER3 NMUR1 OR2A7 GLS2 MMP25 GBP4 HRG IL27 JUNB AVPR1A ASL IL15RA CTAGE8 DPT F2RL1 INMT ASPG GP5 CCL21
LIF SACK1F NTRK2 PDE1C PGLYRP2 AKR1B10 ABLIM3 LRG1 C2CD4B
